Disease: Syndromic multisystem autoimmune disease due to Itch deficiency
Species: Homo sapiens
Database: Orphanet rare diseases and associated genes
Description: A rare, genetic, systemic autoimmune disease characterized by failure to thrive, global developmental delay, distinctive craniofacial dysmorphism (relative macrocephaly, dolichocephaly, frontal bossing, orbital proptosis, flattened midface with a prominent occiput, low, posteriorly rotated ears, micrognatia), hepato- and/or splenomegaly, and multisystemic autoimmune disease involving the lungs, liver, gut and/or thyroid gland.
Identifier: ORPHA:228426
Parent terms: is a Multiple congenital anomalies/dysmorphic syndrome-intellectual disability; is a Syndromic autoimmune enteropathy; is a Rare immune disease with inflammatory bowel disease; is a Genetic multiple congenital anomalies/dysmorphic syndrome-intellectual disability; is a Rare genetic respiratory disease; is a Immunodeficiency syndrome with autoimmunity; is a Rare pulmonary disease; is a Systemic autoimmune disease

Associated genes (1):
- ITCH (itchy E3 ubiquitin protein ligase): disease-causing germline mutation(s), PMID:20170897
